Organism: Homo sapiens
Source: miEAA, miRWalk GO mature

microRNAs (6):
hsa-let-7a-5p hsa-miR-124-3p hsa-miR-16-5p hsa-miR-26b-5p hsa-miR-331-3p hsa-miR-335-5p

microRNA set: GO0004767 sphingomyelin phosphodiesterase activity
